# delamination

Organism: Mus musculus
Source: Gene Ontology annotations
Aspect: biological process
Evidence codes: IDA direct assay

The process of negative regulation of cell adhesion that results in a cell or sheet of cells splitting off from an existing epithelial sheet.

Genes annotated directly (1):
- Akna (AT-hook transcription factor): involved in, IDA PMID:30787442

Further genes annotated to more specific terms (7):
Specc1l, Trpv4, Ythdf2, Abca12, Spi1, Cdsn, Mettl3

Identifier: GO:0060232
Parent terms: is a negative regulation of cell-cell adhesion
Child terms with annotated genes: corneocyte desquamation (2); neural crest cell delamination (1); neuroblast delamination (1); blood vessel endothelial cell delamination (1); endothelial to hematopoietic transition (3)
